Organism: Homo sapiens
Source: Harmonizome dataset GeneSigDB Published Gene Signatures
Set type: PubMedID
Association: gene-PubMedID associations by PubMedID of publication reporting gene signature
Measurement: association by data aggregation

Genes (25):
- AURKA (aurora kinase A)
- BCL2 (BCL2 apoptosis regulator)
- BIRC5 (baculoviral IAP repeat containing 5)
- BUB1 (BUB1 mitotic checkpoint serine/threonine kinase)
- CCNB1 (cyclin B1)
- CDKN3 (cyclin dependent kinase inhibitor 3)
- CENPN (centromere protein N)
- CENPU (centromere protein U)
- CKS2 (CDC28 protein kinase regulatory subunit 2)
- CMC2 (C-X9-C motif containing 2)
- DLGAP5 (DLG associated protein 5)
- ERBB2 (erb-b2 receptor tyrosine kinase 2)
- ESR1 (estrogen receptor 1)
- GGH (gamma-glutamyl hydrolase)
- H2AZ1 (H2A.Z variant histone 1)
- KPNA2 (karyopherin subunit alpha 2)
- MAD2L1 (mitotic arrest deficient 2 like 1)
- MCM4 (minichromosome maintenance complex component 4)
- MKI67 (marker of proliferation Ki-67)
- MYBL2 (MYB proto-oncogene like 2)
- NUDT1 (nudix hydrolase 1)
- PFKP (phosphofructokinase, platelet)
- PLK1 (polo like kinase 1)
- RNASE4 (ribonuclease A family member 4)
- RRM2 (ribonucleotide reductase regulatory subunit M2)

Gene set: 17899371-25GeneList
Study: PMID:17899371
Link: http://genesigdb.org/genesigdb/signaturedetail.jsp?signatureId=17899371-25GeneList
